GO term: deoxyribonucleotide catabolic process
Species: Gallus gallus
Database: Gene Ontology annotations
Description: The chemical reactions and pathways resulting in the breakdown of a deoxyribonucleotide, a compound consisting of deoxyribonucleoside (a base linked to a deoxyribose sugar) esterified with a phosphate group at either the 3' or 5'-hydroxyl group of the sugar.
Identifier: GO:0009264
Synonyms: deoxyribonucleotide breakdown; deoxyribonucleotide catabolism; deoxyribonucleotide degradation
Parent terms: is a catabolic process; is a deoxyribonucleotide metabolic process
Aspect: biological process
Evidence codes: IEA electronic annotation; ISS sequence or structural similarity

Genes annotated directly (3):
- DERA (deoxyribose-phosphate aldolase): involved in, IEA
- NT5M (5',3'-nucleotidase, mitochondrial): involved in, IEA
- SAMHD1 (SAM and HD domain containing deoxynucleoside triphosphate triphosphohydrolase 1): involved in, ISS
